Organism: Danio rerio
Source: Gene Ontology annotations
Aspect: biological process
Evidence codes: IBA biological aspect of ancestor; IEA electronic annotation; IGI genetic interaction; IMP mutant phenotype; ISS sequence or structural similarity

Genes annotated directly (4):
- inf2 (inverted formin 2): acts upstream of or within, IGI with ZFIN:ZDB-MRPHLNO-080923-1, ZFIN:ZDB-MRPHLNO-150928-1 PMID:26086034
- kank2 (KN motif and ankyrin repeat domains 2): involved in, ISS
- myo7aa (myosin VIIAa): acts upstream of or within, IMP PMID:39081296
- rhoab (ras homolog gene family, member Ab): acts upstream of or within, IGI with ZFIN:ZDB-MRPHLNO-080923-1, ZFIN:ZDB-MRPHLNO-150928-1 PMID:26086034

Genes annotated directly: involved in, IEA (6):
arhgap20 arhgap20b cdc42se1 cdc42se2 tagapa tagapb

Genes annotated directly: involved in, IBA (9):
arhgef28a bcr dock11 dock8 eps8l1b eps8l3a eps8l3b stard13b stard8

Further genes annotated to more specific terms (17):
ccdc125, kctd13, arhgef16, f2rl1.2, arhgef3, arhgef49, radil2b, arhgef3l, abraa, net1, itsn2b, akap12b, scai, si:dkey-29b11.3, akap13b, radil2a, ripor2

GO term: regulation of Rho protein signal transduction
Any process that modulates the frequency, rate or extent of Rho protein signal transduction.
Identifier: GO:0035023
Parent terms: is a regulation of small GTPase mediated signal transduction
Regulates: regulates Rho protein signal transduction
Child terms with annotated genes: regulation of Cdc42 protein signal transduction (1); negative regulation of Rho protein signal transduction (7); positive regulation of Rho protein signal transduction (9)
